Gene set: a1bg
Organism: Homo sapiens
Source: Harmonizome dataset GeneRIF Biological Term Annotations
Set type: biological term
Association: gene-biological term associations from literature-supported statements describing functions of genes
Measurement: association by literature curation
alpha-1-B glycoprotein. The protein encoded by this gene is a plasma glycoprotein of unknown function. The protein shows sequence similarity to the variable regions of some immunoglobulin supergene family member proteins. [provided by RefSeq, Jul 2008] (NCBI Entrez Gene Database, 1)

Genes (8):
A1BG, AHSG, CRISP3, GFAP, GSN, MMP9, PARK7, VIM
